demethylsterigmatocystin 6-O-methyltransferase activity
Aspergillus nidulans FGSC A4, Gene Ontology annotations

Catalysis of the reaction: 6-demethylsterigmatocystin + S-adenosyl-L-methionine = sterigmatocystin + S-adenosyl-homocysteine.

Identifier: GO:0047145
Parent terms: is a O-methyltransferase activity
Aspect: molecular function
Evidence codes: IEA electronic annotation

Genes annotated directly (1):
- P9WEP8: enables, IEA
